Organism: Homo sapiens
Source: Harmonizome dataset Reactome Pathways 2024
Set type: pathway
Association: protein-pathway associations from curated pathways
Measurement: association by literature curation

Genes (27):
- LPCAT1 (lysophosphatidylcholine acyltransferase 1)
- LPCAT2 (lysophosphatidylcholine acyltransferase 2)
- LPCAT3 (lysophosphatidylcholine acyltransferase 3)
- LPCAT4 (lysophosphatidylcholine acyltransferase 4)
- MBOAT2 (membrane bound glycerophospholipid O-acyltransferase 2)
- PLA2G10 (phospholipase A2 group X)
- PLA2G12A (phospholipase A2 group XIIA)
- PLA2G1B (phospholipase A2 group IB)
- PLA2G2A (phospholipase A2 group IIA)
- PLA2G2D (phospholipase A2 group IID)
- PLA2G2E (phospholipase A2 group IIE)
- PLA2G2F (phospholipase A2 group IIF)
- PLA2G3 (phospholipase A2 group III)
- PLA2G4A (phospholipase A2 group IVA)
- PLA2G4B (phospholipase A2 group IVB)
- PLA2G4C (phospholipase A2 group IVC)
- PLA2G4D (phospholipase A2 group IVD)
- PLA2G4E (phospholipase A2 group IVE)
- PLA2G4F (phospholipase A2 group IVF)
- PLA2G5 (phospholipase A2 group V)
- PLA2G6 (phospholipase A2 group VI)
- PLA2R1 (phospholipase A2 receptor 1)
- PLAAT3 (phospholipase A and acyltransferase 3)
- PLB1 (phospholipase B1)
- PLBD1 (phospholipase B domain containing 1)
- PNPLA8 (patatin like domain 8, phospholipase A2)
- TMEM86B (transmembrane protein 86B)

Gene list: Acyl chain remodelling of PC
Link: https://reactome.org/PathwayBrowser/#/R-HSA-1482788
